microRNA set: serine family amino acid biosynthetic process (GO:0009070)
Species: Homo sapiens
Database: miEAA, GO Annotations indirect mature

microRNAs (102):
hsa-miR-548q hsa-miR-877-5p hsa-miR-4649-5p hsa-miR-372-5p hsa-miR-1468-3p hsa-miR-4640-5p hsa-miR-9-5p hsa-miR-612 hsa-miR-548g-5p hsa-miR-455-3p hsa-miR-6860 hsa-miR-6512-3p hsa-miR-4768-3p hsa-miR-548ad-5p hsa-miR-548d-5p hsa-miR-548ag hsa-miR-574-5p hsa-miR-19a-3p hsa-miR-548ar-5p hsa-miR-616-3p hsa-miR-6516-5p hsa-miR-378a-5p hsa-miR-4726-5p hsa-miR-4486 hsa-miR-616-5p
hsa-miR-548ab hsa-miR-548a-5p hsa-miR-4452 hsa-miR-3713 hsa-miR-506-5p hsa-miR-5189-5p hsa-miR-4680-3p hsa-miR-508-5p hsa-miR-1292-3p hsa-miR-34b-3p hsa-miR-3614-5p hsa-miR-106b-5p hsa-miR-139-3p hsa-miR-6086 hsa-miR-7703 hsa-miR-548aj-5p hsa-miR-4487 hsa-miR-6840-3p hsa-miR-17-3p hsa-miR-558 hsa-miR-661 hsa-miR-6867-5p hsa-miR-6500-3p hsa-miR-6729-5p hsa-miR-203a-5p
hsa-miR-215-3p hsa-miR-4999-3p hsa-let-7a-5p hsa-miR-193b-3p hsa-miR-197-3p hsa-miR-548ak hsa-miR-3160-3p hsa-miR-373-5p hsa-miR-548bb-5p hsa-miR-548j-5p hsa-miR-371b-5p hsa-miR-548b-5p hsa-miR-4714-3p hsa-miR-1285-3p hsa-miR-665 hsa-miR-548am-5p hsa-miR-2681-5p hsa-miR-4793-3p hsa-miR-3187-5p hsa-miR-324-5p hsa-miR-548h-5p hsa-miR-649 hsa-miR-548c-5p hsa-miR-1200 hsa-miR-559
hsa-miR-377-5p hsa-miR-19b-3p hsa-miR-4455 hsa-miR-548ap-5p hsa-miR-548aq-5p hsa-miR-548au-5p hsa-miR-548o-5p hsa-miR-6499-3p hsa-miR-548f-5p hsa-miR-939-3p hsa-miR-548w hsa-miR-744-5p hsa-miR-548ae-5p hsa-miR-371a-5p hsa-miR-548aw hsa-miR-6760-3p hsa-miR-6508-3p hsa-miR-548i hsa-miR-548as-5p hsa-miR-378g hsa-miR-548y hsa-miR-548x-5p hsa-miR-766-3p hsa-miR-548ay-5p hsa-miR-6720-5p
hsa-miR-4252 hsa-miR-3140-5p
